Organism: Rattus norvegicus
Source: Alliance of Genome Resources disease annotations
Evidence codes: IEA electronic annotation

Associated genes (1):
- Slc37a4 (solute carrier family 37 member 4): implicated via orthology, IEA based on SLC37A4 (Hsa)

Disease: glycogen storage disease Ic
A glycogen storage disease I that has material basis in homozygous or compound heterozygous mutation in the G6PT1 gene (SLC37A4), which encodes glucose-6-phosphate translocase, on chromosome 11q23. G6PT1 is also the site of the defect in glycogen storage disease Ib.
Identifier: DOID:0081331
Synonyms: GSD1C; GSD IC
Parent terms: is a autosomal recessive disease; is a glycogen storage disease I
